# Ammonium-Uptake iModulon

Organism: Sulfolobus acidocaldarius DSM 639
Source: iModulonDB, dataset modulome
Method: independent component analysis of an RNA expression compendium
Expression variance explained: 3.97%

Member genes:
- amt (SACI_RS04215): Ammonia permease, ammonium transporter [Inorganic ion transport and metabolism]
- glnA (SACI_RS07075): type I glutamate--ammonia ligase [Amino acid transport and metabolism]
- Saci_2139 (SACI_RS10345): hypothetical protein [Function unknown]

Category: Other Functional
